microRNA set: leukotriene D4 biosynthetic process (GO:1901750)
Species: Homo sapiens
Database: miEAA, GO Annotations indirect mature

microRNAs (14):
hsa-miR-500a-5p, hsa-miR-346, hsa-miR-605-5p, hsa-miR-6829-3p, hsa-miR-6791-3p, hsa-miR-501-5p, hsa-miR-197-3p, hsa-miR-140-3p, hsa-miR-4650-5p, hsa-miR-6511b-3p, hsa-miR-331-3p, hsa-miR-6511a-3p, hsa-miR-7702, hsa-miR-335-5p
